Gaucher's disease type I
Caenorhabditis elegans, Alliance of Genome Resources disease annotations

A Gaucher's disease characterized by absence of primary central nervous system involvement that has material basis homozygous or compound heterozygous mutation in the GBA1 gene on chromosome 1q22.

Identifier: DOID:0110957
Synonyms: Gaucher's disease, type 1; Gaucher disease, noncerebral juvenile; Gaucher disease, non neuronopathic form; Gaucher disease type 1; Gaucher disease, type I; GD1
Parent terms: is a Gaucher's disease
Evidence codes: IEA electronic annotation

Associated genes (4):
- gba-1 (Putative glucosylceramidase 1): implicated via orthology, IEA based on GBA1 (Hsa), Gba1 (Mmu)
- gba-2 (Putative glucosylceramidase 2): implicated via orthology, IEA based on GBA1 (Hsa), Gba1 (Mmu)
- gba-3 (Putative glucosylceramidase 3): implicated via orthology, IEA based on GBA1 (Hsa), Gba1 (Mmu)
- gba-4 (Putative glucosylceramidase 4): implicated via orthology, IEA based on GBA1 (Hsa), Gba1 (Mmu)
